bone development disease
Drosophila melanogaster, Alliance of Genome Resources disease annotations

A bone disease that results in abnormal growth and development located in bone or located in cartilage.

Identifier: DOID:0080006
Synonyms: bone dysplasia; bone dysplasias; developmental bone disease; developmental bone diseases
Parent terms: is a bone disease; is a Developmental Disease
Child terms with annotated genes: Marshall-Smith syndrome (1); developmental dysplasia of the hip (2); kyphomelic dysplasia (1); craniolenticulosutural dysplasia (1); Miura type epiphyseal chondrodysplasia (2); STAD syndrome (1); FICUS syndrome (1); kyphomelic dysplasia, Itai-Ikegawa type (1); Elsahy-Waters syndrome (1); vitamin D-dependent rickets (35); mandibuloacral dysplasia (6); split hand-foot malformation (3); Fuhrmann syndrome (1); camptodactyly-tall stature-scoliosis-hearing loss syndrome (2); Lenz-Majewski hyperostotic dwarfism (1); Malan syndrome (1); SHOX-related short stature (1); clubfoot (18); Proteus syndrome (1); Marfan syndrome (11); dysostosis (102); osteochondrodysplasia (187); nevoid basal cell carcinoma syndrome (5); Acro-Osteolysis (3); Short Stature, Facial Dysmorphism, and Skeletal Anomalies with or without Cardiac Anomalies (1); Gigantism (1); Bent Bone Dysplasia Syndrome (3); Dwarfism (100)
Further genes annotated only to more specific terms: 397
Evidence codes: IEA electronic annotation

Associated genes (22):
- APP-BP1 (beta-Amyloid precursor protein binding protein 1): implicated via orthology, IEA based on NAE1 (Hsa)
- CG14877 (uncharacterized protein): implicated via orthology, IEA based on NPR3 (Hsa)
- CG31183 (uncharacterized protein): implicated via orthology, IEA based on Npr2 (Mmu)
- CG3216 (uncharacterized protein): implicated via orthology, IEA based on Npr2 (Mmu)
- cher (cheerio): implicated via orthology, IEA based on FLNB (Hsa)
- Csgalnact (Chondroitin sulfate N-acetylgalactosaminyltransferase): implicated via orthology, IEA based on CSGALNACT1 (Hsa)
- deltaCOP (Coat Protein (coatomer) delta): implicated via orthology, IEA based on ARCN1 (Hsa)
- glo (glorund): implicated via orthology, IEA based on HNRNPH1 (Hsa)
- Gnpnat (Glucosamine-phosphate N-acetyltransferase): implicated via orthology, IEA based on GNPNAT1 (Hsa)
- Gsc (Goosecoid): implicated via orthology, IEA based on GSC (Hsa)
- hfp (half pint): implicated via orthology, IEA based on PUF60 (Hsa)
- Hr96 (Hormone receptor-like in 96): implicated via orthology, IEA based on VDR (Hsa)
- Hsc70-5 (Heat shock protein 70 cognate 5): implicated via orthology, IEA based on HSPA9 (Hsa)
- LBR (Lamin B receptor): implicated via orthology, IEA based on LBR (Hsa)
- Lgr1 (Leucine-rich repeat-containing G protein-coupled receptor 1): implicated via orthology, IEA based on Tshr (Rno)
- lili (lilipod): implicated via orthology, IEA based on lmbr-1 (Cel)
- Lrp4 (LDL receptor related protein 4): implicated via orthology, IEA based on lrp4 (Dre)
- Med (Medea): implicated via orthology, IEA based on SMAD4 (Hsa)
- NSD (Nuclear receptor binding SET domain protein): implicated via orthology, IEA based on NSD1 (Hsa)
- Pkg21D (Protein kinase, cGMP-dependent at 21D): implicated via orthology, IEA based on Prkg2 (Rno)
- Tbce (Tubulin-binding cofactor E): implicated via orthology, IEA based on TBCE (Hsa)
- Wwox (WW domain containing oxidoreductase): implicated via orthology, IEA based on Wwox (Rno)
